Organism: Caenorhabditis elegans
Source: Gene Ontology annotations
Aspect: biological process
Evidence codes: IGI genetic interaction; IMP mutant phenotype

Genes annotated directly (9):
- egl-8 (1-phosphatidylinositol 4,5-bisphosphate phosphodiesterase;1-phosphatidylinositol 4,5-bisphosphate phosphodiesterase beta egl-8;Phosphoinositide phospholipase C): involved in, IMP PMID:22588719
- egl-21 (Carboxypeptidase E): involved in, IGI with egl-3 PMID:12657671; IMP PMID:12657671
- unc-29 (Acetylcholine receptor subunit beta-type unc-29): involved in, IMP PMID:12657671
- aex-3 (MAP kinase-activating death domain protein): involved in, IMP PMID:11804572
- sphk-1 (Sphingosine kinase 1): involved in, IGI with egl-30 PMID:22588719; IMP (occurs in neuron; occurs in presynaptic periactive zone; occurs in body wall muscle cell) PMID:22588719
- rho-1 (Ras-like GTP-binding protein rhoA): involved in, IMP PMID:16391233
- aex-1 (C2 domain-containing protein aex-1): involved in, IGI with dgk-1 PMID:11804572; IGI with egl-30 PMID:11804572; IMP PMID:11804572
- gar-3 (Muscarinic acetylcholine receptor gar-3): involved in, IMP PMID:18614679; IMP (occurs in motor neuron) PMID:22588719
- egl-3 (Neuroendocrine convertase 2): involved in, IGI with egl-21 PMID:12657671; IMP PMID:12657671

GO term: positive regulation of acetylcholine secretion, neurotransmission
Any process that activates or increases the frequency, rate or extent of the regulated release of acetylcholine.
Identifier: GO:0014057
Synonyms: up regulation of acetylcholine secretion; up-regulation of acetylcholine secretion; upregulation of acetylcholine secretion
Parent terms: is a positive regulation of neurotransmitter secretion; is a regulation of acetylcholine secretion, neurotransmission; is a positive regulation of synaptic transmission, cholinergic; is a positive regulation of amine transport
Regulates: positively regulates acetylcholine secretion, neurotransmission
